Trypanoplasma borreli: curated Gene Ontology annotations
Source: UniProt-GOA
Evidence codes: ISS sequence or structural similarity

mitochondrial inner membrane (cellular component, GO:0005743)
- COIII (Cytochrome c oxidase subunit 3): located in, ISS
- MT-CYB (Cytochrome b): located in, ISS

cytochrome-c oxidase activity (molecular function, GO:0004129)
- COIII: enables, ISS
